Gene list: melanin biosynthetic process (GO:0042438)
Species: Drosophila melanogaster
Database: FlyEnrichr library GO Biological Process GeneRIF Predicted zscore
Set type: genes predicted for the term from their co-expression with genes already linked to it

Genes (48):
- AGO2 (Argonaute 2)
- AlaRS (Alanyl-tRNA synthetase)
- alpha-Spec (alpha Spectrin)
- aop (anterior open)
- Brf (Brf RNA polymerase III subunit)
- Cdc42 (Cell division cycle 42)
- Chc (Clathrin heavy chain)
- cher (cheerio)
- cora (coracle)
- Cyfip (Cytoplasmic FMR1 interacting protein)
- Dark (Death-associated APAF1-related killer)
- Dredd (Death related ced-3/Nedd2-like caspase)
- EndoGI (Endonuclease G inhibitor)
- Exo84 (Exocyst 84)
- gammaCOP (Coat Protein (coatomer) gamma)
- gbb (glass bottom boat)
- Ge-1 (Ge-1)
- GlyRS (Glycyl-tRNA synthetase)
- Hem (HEM-protein)
- Kdm2 (Lysine demethylase 2)
- kto (kohtalo)
- kuz (kuzbanian)
- l(2)gd1 (lethal (2) giant discs 1)
- LanB1 (LanB1)
- LanB2 (Laminin B2)
- loco (locomotion defects)
- Madm (MLF1-adaptor molecule)
- Map205 (Microtubule-associated protein 205)
- mib1 (mind bomb 1)
- Moe (Moesin)
- mth (methuselah)
- mthl10 (methuselah-like 10)
- mys (myospheroid)
- Rab6 (Rab6)
- sd (scalloped)
- Sec6 (Secretory 6)
- SMC1 (Structural maintenance of chromosomes 1)
- spi (spitz)
- Sr-CI (Scavenger receptor class C, type I)
- Src42A (Src oncogene at 42A)
- SREBP (Sterol regulatory element binding protein)
- su(f) (suppressor of forked)
- tefu (telomere fusion)
- Tre1 (Trapped in endoderm 1)
- tsh (teashirt)
- Uggt (UDP-glucose-glycoprotein glucosyltransferase)
- Vang (Van Gogh)
- zip (zipper)
